Organism: Homo sapiens
Source: MSigDB 2026.2.Hs, Human Phenotype Ontology

Members (349):
CABP4, GABRG2, CACNA1G, MDH1, C1QBP, TGFB1, SYNGAP1, SLC25A22, CACNA1B, ARFGEF2, CLTC, ABCB7, TBL1XR1, CPA6, LONP1, NSRP1, SPTBN1, RELN, PPP2R5C, TRAK1, CDK5, IARS2, KCNA1, HID1, JRK,
ATN1, LRRC7, PIGW, EXOC8, MSL2, KCNA2, DMXL2, PIGP, STXBP1, AP3B2, TBCB, GRM7, CACNA2D1, ST3GAL5, APC2, PGAP2, PHACTR1, ADK, ALG1, SPOUT1, CACNA1A, SLC25A10, ALG3, CRH, RNF13,
ATP7A, KCNH5, GNB5, PRPS1, CDK19, UFSP2, MT-TL1, CACNA1H, KCNQ3, RNU2-2, NUS1, ADGRG1, PRICKLE1, HCN1, DEPDC5, GABRB3, MCCC1, ALG14, SRPX2, CAPRIN1, YWHAG, PCDH19, PIGA, YEATS2, SETBP1,
GOSR2, ROGDI, PDHA1, RHOBTB2, SPTAN1, MPDU1, NEDD4L, SYNJ1, KCNT2, PNKP, MMADHC, PAFAH1B1, AP2M1, NSF, HMGCL, CNKSR2, PLAA, NEUROD2, AIMP2, UGGT1, GOLGA2, MGAT2, ALDH7A1, DPAGT1, PIK3CA,
NPRL3, IER3IP1, DHDDS, MED16, PACS2, HCFC1, SCARB2, ERMARD, FZR1, PSAT1, CYFIP2, SCN1A, KCNB1, CUL3, DALRD3, FGF13, ABAT, ZNF526, TRPM3, CHD2, CDKL5, PARS2, ZFHX3, WDR45, PPP3CA,
GABRB2, PIGT, BCKDK, BRAT1, EFHC1, MTOR, SLC39A8, SATB1, MOGS, ATP6V1A, NOTCH3, SLC1A2, PIGO, LGI1, SLC6A17, TRAPPC12, TIMM50, PGAP3, CNTN2, ATP1A2, FOXG1, UFC1, SYT1, ASNS, MYD88,
PIGV, ZNHIT3, NEXMIF, ASPA, ALG13, KCNC1, INPP4A, DAG1, ARV1, AASS, SLC35A2, CNPY3, MFF, TUBB2A, KLHL20, STRADA, MED13L, NHLRC1, PRRT2, KCTD7, NDUFAF8, PIDD1, PNPO, SIK1, DPYD,
DOCK7, CACNB4, NECAP1, ARFGEF1, CLCN2, PRNP, TFE3, COL4A2, MAP1B, GRIN1, FBXO28, KCNT1, DNM1, SLC1A4, UBA5, ARX, NBEA, SLC9A6, KCNMA1, CAMSAP1, SCN1B, ADGRV1, FDXR, PIGL, ATXN10,
SCN9A, TBC1D2B, GUF1, GLUD1, CTNNA2, SLC13A5, NF1, GRN, UGDH, ADARB1, EEF1A2, CUX2, FH, VARS1, ALG2, CD274, DNM1L, SLC12A6, RPL10, CELF2, VARS2, AKT3, UNC13A, GRIN2B, COQ4,
POLG, CAMK2A, KCNJ11, CHASERR, SCN3A, GFM2, PPFIBP1, TUBGCP2, GABRD, PIGG, SZT2, GLI2, ATP1A3, PI4KA, BAIAP2, ELFN1, CNTNAP2, MAPK10, OPA1, STX1B, ALDH4A1, GLS, GAD1, GLYCTK, PTS,
SMC1A, GABRA2, CHRNA4, ACTL6B, GNB1, EPM2A, SAMD12, AMT, JKAMP, NACC1, TCP1, CCDC88A, GABRB1, CASK, TRIM8, CACNA1E, CSTB, SCN8A, ABCC8, SLC6A1, GRIA1, GYS1, PHGDH, PRKAG2, MDGA2,
ST3GAL3, GCSH, PLPBP, ARHGEF9, HIBCH, CARS2, FGF12, PLCB1, ATAD1, NAXD, DCX, TRA2B, SLC12A5, KCNC2, DPM2, UPB1, CILK1, ALG11, YME1L1, SETD1B, SLC25A46, CLN8, RUSC2, AARS1, D2HGDH,
GABRA5, TBC1D24, STARD7, GRIA3, MICAL1, GNAO1, MED17, ZNF148, LRPPRC, SCN2A, ATP6V0A1, ITPR1, SLC2A1, PCDH12, OTUD7A, DOLK, AFG2A, LIPT2, DNM2, PTPN23, NDC1, CHRNB2, NTRK2, UBE3A, MECP2,
IQSEC2, GRIN2D, PIGY, GABBR2, GRIN2A, SV2A, SLC32A1, CPLX1, GABRA1, SUOX, NARS2, COX4I1, ESAM, SLC38A3, TBCK, EPG5, NPRL2, PI4K2A, CLTCL1, CLCN4, PIGS, KCNQ2, PIGQ, CHRNA2

Gene list: HP_INTERICTAL_EEG_ABNORMALITY
Interictal EEG abnormality. Interictal refers to a period of time between epileptic seizures. Electroencephalographic (EEG) patterns are important in the differential diagnosis of epilepsy, and the EEG is almost always abnormal during a seizure. Some persons with seizures may show EEG abnormalities between seizures, while others do not. In some cases, multiple interictal EEGs must be recorded before an abnormality is observed. In most cases the electrographic pattern of seizure onset is completely different from the activity recorded during interictal discharge. [PMID:15961864, PMID:25012363]
Exact source: HP:0025373
